Cell type: Monocytes, Cerebrospinal fluid
Species: Homo sapiens
Database: singleCellBase
Subtypes: CD14 monocytes; CD16 monocytes
Papers: Integrated single cell analysis of blood and cerebrospinal fluid leukocytes in multiple sclerosis | A pathogenic and clonally expanded B cell transcriptome in active multiple sclerosis
Tissue: Cerebrospinal fluid

Markers, PMID 31937773 (2):
FCGR3B, FCGR3A

Markers, PMID 31937773 (1):
CD14

Markers, PMID 32859762 (2):
- CD14 (CD14 molecule)
- LYZ (lysozyme)

Markers, PMID 32859762 (2):
- FCGR3A (Fc gamma receptor IIIa)
- MS4A7 (membrane spanning 4-domains A7)
